HLA-DRB5
Homo sapiens, miEAA, miRTarBase mature

microRNAs (20):
- hsa-miR-1250-3p
- hsa-miR-136-5p
- hsa-miR-141-5p
- hsa-miR-204-5p
- hsa-miR-211-5p
- hsa-miR-335-5p
- hsa-miR-4263
- hsa-miR-4434
- hsa-miR-4496
- hsa-miR-4516
- hsa-miR-4531
- hsa-miR-4755-5p
- hsa-miR-5006-3p
- hsa-miR-5692a
- hsa-miR-5703
- hsa-miR-576-5p
- hsa-miR-589-5p
- hsa-miR-623
- hsa-miR-627-3p
- hsa-miR-6832-3p
